# PMC9013128-NIHMS1795992-supplement-4.xlsx-SKmel147 ARID2 KO Downregulated-Gene Name ARID2

Organism: Homo sapiens
Source: Enrichr library Rummagene transcription factors
Set type: gene sets mined from supplementary tables of open-access papers
Resource: https://rummagene.com/

Genes (966):
AACS, AARS1, AASS, ABCC1, ABLIM1, ABRACL, ACACB, ACLY, ACO1, ACTB, ACTG1, ACTR6, ACTRT3, ADAM15, ADAMTS6, ADAMTS9, ADAR, ADCY1, ADGRL2, ADGRL3, ADIPOR1, ADORA1, ADPRH, ADRB2, ADSL,
ADSS2, ADTRP, AFAP1L1, AGPAT2, AGTPBP1, AGTR1, AKNA, AKR1B1, ALDH1L2, AMIGO1, ANAPC7, ANGPTL2, ANKFN1, ANKLE2, ANKRD1, ANKRD11, ANKRD33B, ANKZF1, ANP32B, ANP32E, ANXA3, ANXA6, APBA1, APH1A, APLN,
APOBEC3B, APOBEC3D, APOBEC3F, APOBEC3G, APOBEC3H, APOL6, AR, ARF1, ARHGAP18, ARHGAP22, ARHGAP30, ARHGAP31, ARHGAP6, ARHGDIB, ARHGEF2, ARHGEF26, ARID2, ARID3B, ARL10, ARL8A, ARMCX2, ARMCX5-GPRASP2, ARMH4, ARNT2, ARPC5,
ARPC5L, ASNS, ASPM, ASTN1, ATF4, ATP11C, ATP1B3, ATP5F1B, ATP6V0A2, ATP6V0E2, ATXN7L3B, AVEN, AXL, B2M, B3GALNT1, B3GALNT2, B4GALT3, B4GALT5, BAG1, BAHCC1, BAZ1A, BEND3, BEND5, BEX1, BEX2,
BEX4, BICD2, BICRAL, BID, BIN1, BRI3BP, BTBD6, C1QTNF1, CA12, CACYBP, CALCA, CALD1, CAMK2N1, CAMSAP1, CAPG, CAPN2, CAPN5, CASP2, CASP4, CASP5, CBS, CBX2, CCDC112, CCDC181, CCDC59,
CCDC88C, CCDC89, CCND3, CCT2, CD274, CD33, CD46, CD55, CD81, CDC20, CDC25A, CDC45, CDCA5, CDH4, CDH6, CDK2, CDK4, CDKN2A, CDKN2B, CDR2L, CDYL2, CEBPB, CEBPG, CELF1, CENPB,
CENPF, CEP170, CEP41, CERS2, CFAP45, CGAS, CGNL1, CHAC1, CHAF1A, CHML, CHRDL1, CHST5, CHST6, CHTOP, CIT, CITED4, CKAP4, CKS1B, CLK2, CLMP, CLSTN2, CNKSR2, CNRIP1, CNTN1, CNTNAP1,
COBL, COL13A1, COL27A1, COL5A2, COPA, CORO2B, CPEB1, CPED1, CPSF6, CPVL, CRACD, CREBZF, CRIP2, CSRP1, CT45A1, CT45A10, CT45A2, CT45A3, CT45A5, CT45A6, CT45A7, CT45A8, CT45A9, CTPS1, CTSS,
CTXN1, CYB561, CYBRD1, CYRIA, DAAM2, DAP3, DAZAP1, DBI, DCBLD2, DCHS1, DDO, DDR2, DDX24, DDX5, DENND4B, DGKE, DHCR24, DIAPH3, DIPK2A, DLGAP4, DLX1, DNAAF5, DNAJC14, DNAJC2, DOCK11,
DTL, DUSP12, DUSP7, DYRK2, DYSF, EBP, ECM1, ECPAS, EDA, EFEMP1, EFNB1, EHHADH, EIF3D, EIF4EBP1, EIF4ENIF1, ELAVL1, ELOVL6, EMILIN1, ENSA, EP400, EPB41L4A, EPHA5, EPHB1, EPHX4, ERP29,
ERRFI1, ESS2, ETV3, EXOSC9, EZR, FABP5, FABP5P3, FABP6, FADS2, FAM107B, FAM171A1, FAM241A, FAM50B, FAM89A, FAR2, FASN, FAT3, FBLIM1, FBN2, FBRSL1, FBXO41, FDFT1, FDPS, FEM1C, FERMT2,
FGF13, FGFBP3, FHL1, FJX1, FKBP5, FLG2, FLNA, FLRT2, FMR1, FN3K, FOXA1, FOXG1, FOXK2, FOXP1, FOXP4, FOXRED2, FRZB, FSCN1, FST, FSTL1, FUS, FZD4, G0S2, GABPB1, GABRB2,
GABRQ, GALC, GALNT18, GALNT6, GAREM2, GAS1, GATAD2A, GBP1, GBP2, GBP3, GFOD1, GJA1, GJA3, GLRX2, GLUL, GNB1, GOLM1, GOT2, GPC4, GPHRA, GPHRB, GPI, GPM6B, GPR156, GPR161,
GPR85, GPRASP2, GPRIN1, GPSM3, GPT2, GRAMD1A, GRIN2B, GTF2H3, GTF3C5, GTPBP1, GUCD1, GYPC, H2AZ1, H3-3A, H3-5, HACD1, HADH, HAPLN3, HAUS6, HAUS8, HAX1, HBEGF, HDAC2, HDGF, HDHD5,
HECA, HIBADH, HINT1, HJURP, HLX, HMGB3, HMOX1, HNF4G, HNRNPA0, HNRNPA1, HNRNPA1L2, HNRNPA1L3, HNRNPAB, HNRNPDL, HNRNPH1, HNRNPU, HOPX, HPDL, HPS4, HS3ST3B1, HS6ST1, HSPA14, HSPA1A, HSPA1B, HSPA1L,
HSPB1, HUNK, ID1, IFRD1, IGF2R, IGFBP1, IGFBP3, IGFBP4, IGFBP7, IL13RA2, ILF2, IMPDH1, INAVA, INO80C, IPO9, IQGAP3, IRX3, ISM1, IVNS1ABP, JADE1, JDP2, JPH1, JPT1, JUP, KANSL2,
KBTBD8, KCNG1, KCNJ8, KDM1A, KDM2B, KDM7A, KHDC1, KHDC1L, KHSRP, KIAA1191, KIF14, KIF21A, KIF5C, KLF11, KLF13, KLF16, KLF2, KLF4, KLF6, KLHL13, KLHL14, KLHL23, KLHL26, KMT5A, KNTC1,
KRABD5, KRT80, KTI12, LARP1, LARP4B, LASP1, LCMT2, LDLR, LGALS8, LHX9, LIMD2, LIMK2, LIN9, LMO4, LONP1, LONRF1, LOX, LPAR3, LPAR4, LPIN2, LRIG1, LRP8, LRRFIP1, LSM11, LSS,
LUZP2, LYPD6, LYRM1, MAFF, MAGEA1, MAGEA10, MAGEA11, MAGEA12, MAGEA2, MAGEA2B, MAGEA3, MAGEA4, MAGEA6, MAGEA8, MAGEA9, MAGEA9B, MAGOH, MAP3K3, MAPK14, MAPKAPK2, MAPKAPK5, MARS2, MASTL, MBOAT7, MBP,
MCL1, MCM10, MCOLN3, MDC1, MED15, MED22, MELK, METTL1, METTL13, MEX3A, MEX3B, MEX3D, MFSD2A, MFSD6, MGAT5, MGLL, MGST1, MID1IP1, MKX, MLLT11, MMAB, MMD, MNDA, MOAP1, MPZL1,
MRAS, MRPL24, MRPL9, MRPS2, MSMO1, MSTO1, MT1X, MT2A, MTHFD2, MTX1, MYH10, MYO1B, MYO1D, MYO5C, MYO7B, NAA25, NAAA, NASP, NAV3, NCALD, NCAPG, NEFL, NEMP1, NET1, NFE2L3,
NFIA, NFX1, NHERF1, NIBAN2, NIPAL4, NKX6-1, NLRP3, NMI, NMNAT2, NOC4L, NOM1, NOTCH1, NOTCH4, NPR2, NR5A2, NRROS, NRXN3, NSD2, NT5E, NUCKS1, NUDT10, NUDT11, NUDT19, NUF2, NUP107,
NUP188, NUP210, NUP214, NVL, NXPH4, OAF, OAZ1, ODC1, OGDH, ORC1, ORC6, OSBPL6, OSBPL8, OSTF1, OTULINL, OXCT1, PA2G4, PABPC4, PALLD, PAPPA2, PARD6G, PARP1, PAWR, PAX6, PAX9,
PCBP1, PCBP2, PCDH19, PCDHAC2, PCED1B, PCK2, PCYT1B, PDE10A, PDK3, PDSS1, PDZD2, PDZRN3, PEAK1, PFKFB2, PFKFB3, PFKP, PGAM5, PGAP4, PGD, PGRMC1, PHACTR1, PHGDH, PHLPP1, PIANP, PIEZO1,
PIEZO2, PIP5K1A, PISD, PITRM1, PKIB, PLAAT3, PLEKHO1, PLGRKT, PLK1, PLPPR4, PLTP, PLXNA2, PMAIP1, PML, PNN, PNP, POC1B, PODXL, POGK, POGZ, POLQ, POLR1E, POLR3B, PPDPF, PPFIA2,
PPP1R12A, PPP1R15B, PPP2R3B, PPTC7, PRCC, PRDM6, PRDM8, PRDX6, PRKAA2, PRKACB, PRKCD, PROSER2, PRPF3, PRXL2A, PRXL2B, PSAT1, PSPH, PTBP1, PTCHD1, PTGR1, PTK7, PTMA, PTPDC1, PTPN9, PTPRB,
PTPRZ1, PUS7L, PYGO2, PYHIN1, QSOX1, RAB15, RAB35, RAB38, RAB3IL1, RAB3IP, RAB5IF, RAB9B, RABIF, RAC2, RACGAP1, RAD18, RALGPS2, RAN, RANBP1, RAP1B, RAP1BL, RAPGEF5, RASAL2, RASSF3, RBBP5,
RBM17, RBM25, RBMX, RBPMS2, RCN1, REPIN1, RETREG1, RFC5, RFTN1, RGMB, RGS2, RHEB, RHEBL1, RIMKLA, RIMKLB, RNF125, RNF126, RNF152, RNF180, RNF207, RNF220, RNF41, RNPEP, ROBO4, RORB,
RPF1, RPLP0, RPLP0P6, RPRD2, RPS6KA2, RPS6KL1, RRAGD, RRP1B, RSU1, RTN1, RUSC1, RYR2, S100A10, S100A11, S100A16, S1PR3, SAMD5, SAMD9L, SAMHD1, SCARB1, SCARF2, SCD, SCLY, SCN5A, SCN9A,
SCNM1, SCRN1, SEMA3D, SEMA7A, SEPHS1, SERBP1, SET, SETD7, SETSIP, SF3B4, SFMBT2, SFPQ, SH3BP2, SHMT2, SHROOM1, SIAH2, SIGLEC6, SIGMAR1, SIMC1, SIPA1L3, SIX1, SLAIN1, SLC1A4, SLC1A5, SLC25A29,
SLC25A3, SLC25A4, SLC25A53, SLC38A1, SLC38A2, SLC41A1, SLC43A1, SLC43A3, SLC44A5, SLC6A15, SLC6A9, SLC8A1, SLCO4A1, SLFN11, SLFN13, SLITRK3, SLITRK5, SMAGP, SMARCA2, SMARCD1, SMIM10L1, SNAPIN, SNRPB, SNRPD3, SNRPF,
SNTA1, SOX11, SOX13, SOX9, SPDL1, SPECC1, SPECC1L, SPINDOC, SPNS2, SPRY3, SPRY4, SPTAN1, SRD5A1, SREBF2, SRGAP1, SRSF11, SSX2IP, ST6GAL1, ST8SIA2, STAT5A, STIL, STK33, STK39, STOX2, STRIP2,
STX2, STXBP6, SUSD5, SUV39H2, SV2A, SVIP, SWAP70, SYBU, SYDE2, SYT1, SYT11, TAFA2, TAGLN2, TBC1D16, TCF19, TCF3, TCHP, TCOF1, TDRKH, TEDC1, TENT4A, TERT, TGFB1I1, THOC3, THOC5,
THOC6, THOP1, TIE1, TIMELESS, TLCD3A, TLR2, TMBIM4, TMEFF2, TMEM165, TMEM200C, TMEM201, TMEM268, TMEM62, TMPO, TMPPE, TMSB10, TMSB15A, TNC, TNFRSF11B, TOB2, TOE1, TOMM34, TOP3B, TOX2, TOX3,
TP53BP2, TPBG, TPCN1, TPD52L2, TPM3, TPM4, TPPP, TRAF5, TRAP1, TRDMT1, TRIB3, TRIM11, TRIM36, TRIP13, TRPC3, TRPV4, TSLP, TST, TTC28, TTC7B, TTN, TUBA1B, TUBA1C, TUBB2A, TUBB4B,
TUFT1, UACA, UAP1, UBALD1, UBALD2, UBAP2, UBAP2L, UBE2N, UBE2NL, UBE2S, UBE2T, UBTD1, UCHL1, UCHL5, UCK2, UCP2, UHRF1, UNG, UROD, USF1, USP1, USP3, USP36, USP43, USP6NL,
VAMP5, VASH2, VAX1, VCAN, VCL, VIM, VLDLR, VPS29, VPS72, VRK1, WARS1, WLS, XBP1, XPOT, XRCC2, XTBD1, YBX1, YEATS2, YTHDF1, YTHDF2, YWHAG, YWHAH, ZC4H2, ZCCHC12, ZCCHC18,
ZCCHC8, ZDHHC15, ZDHHC6, ZHX2, ZIC2, ZMYND11, ZMYND19, ZNF117, ZNF281, ZNF367, ZNF429, ZNF462, ZNF473, ZNF48, ZNF486, ZNF490, ZNF496, ZNF503, ZNF506, ZNF595, ZNF629, ZNF648, ZNF679, ZNF708, ZNF710,
ZNF716, ZNF718, ZNF722, ZNF726, ZNF728, ZNF732, ZNF735, ZNF880, ZNF90, ZNG1A, ZNG1B, ZNG1C, ZNG1E, ZNG1F, ZWINT, ZYX

Study: PMC9013128
